# Predominant cell, Ovary

Organism: Mus musculus
Source: CellMarker 2.0
Tissue: Ovary
Condition: normal

Marker genes (3):
- Kctd14 (potassium channel tetramerisation domain containing 14): experiment (PMID 32367190)
- Wnt4 (WNT family member 4): experiment (PMID 32367190)
- Wnt6 (WNT family member 6): experiment (PMID 32367190)

Papers: Dissecting the initiation of female meiosis in the mouse at single-cell resolution. Cellular and molecular life sciences : CMLS 2020 (PMID 32367190)
